Relations of Homo sapiens OLAH in curated interaction databases, through Pathway Commons

OLAH interacts with RNF123 (BioGRID) [PMID 29676528].